Organism: Xenopus tropicalis
Source: Gene Ontology annotations
Aspect: cellular component
Evidence codes: IBA biological aspect of ancestor

Genes annotated directly (1):
- lyrm4 (LYR motif containing 4): part of, IBA

Further genes annotated to more specific terms (2):
- iscu (iron-sulfur cluster assembly enzyme)
- nfs1

GO term: L-cysteine desulfurase complex
A protein complex capable of cysteine desulfurase activity decomposing L-cysteine to L-alanine and sulfur. It belongs to a ubiquitous family of pyridoxal 5-phosphate (PLP)-dependent enzymes.
Identifier: GO:1990221
Parent terms: is a sulfurtransferase complex
Child terms with annotated genes: mitochondrial [2Fe-2S] assembly complex (2)
